negative regulation of ubiquitin-dependent protein catabolic process
Dictyostelium discoideum, Gene Ontology annotations

Any process that stops, prevents, or reduces the frequency, rate or extent of ubiquitin-dependent protein catabolic process.

Identifier: GO:2000059
Parent terms: is a negative regulation of protein catabolic process; is a regulation of ubiquitin-dependent protein catabolic process
Regulates: negatively regulates ubiquitin-dependent protein catabolic process
Aspect: biological process
Evidence codes: IBA biological aspect of ancestor

Genes annotated directly (1):
- DDB_G0281319 (hypothetical protein): involved in, IBA
